Organism: Mus musculus
Source: miEAA, GO Annotations indirect mature

microRNAs (20):
mmu-miR-133a-3p, mmu-miR-136-5p, mmu-miR-149-5p, mmu-miR-181a-5p, mmu-miR-182-5p, mmu-miR-187-3p, mmu-miR-19b-3p, mmu-miR-207, mmu-miR-223-3p, mmu-miR-24-3p, mmu-miR-26a-5p, mmu-miR-3064-5p, mmu-miR-3085-3p, mmu-miR-3098-3p, mmu-miR-324-3p, mmu-miR-346-5p, mmu-miR-34b-5p, mmu-miR-683, mmu-miR-7b-5p, mmu-miR-9-5p

microRNA set: calcium- and calmodulin-responsive adenylate cyclase activity (GO:0008294)
